Agyria pachygyria polymicrogyria
Homo sapiens, Enrichr library Rare Diseases AutoRIF Gene Lists

Set type: genes associated with a disease
Resource: https://amp.pharm.mssm.edu/geneshot/

Genes (57):
- ACTB (actin beta)
- ACTG1 (actin gamma 1)
- ADAMTS4 (ADAM metallopeptidase with thrombospondin type 1 motif 4)
- AIDA (axin interactor, dorsalization associated)
- ARFGEF2 (ARF guanine nucleotide exchange factor 2)
- ARX (aristaless related homeobox)
- BICD2 (BICD cargo adaptor 2)
- CD34 (CD34 molecule)
- CDK5 (cyclin dependent kinase 5)
- COL18A1 (collagen type XVIII alpha 1 chain)
- DCC (DCC netrin 1 receptor)
- DCX (doublecortin)
- DYNC1H1 (dynein cytoplasmic 1 heavy chain 1)
- EMX2 (empty spiracles homeobox 2)
- EOMES (eomesodermin)
- FER (FER tyrosine kinase)
- FKRP (fukutin related protein)
- FKTN (fukutin)
- FLNA (filamin A)
- FRY (FRY microtubule binding protein)
- HP (haptoglobin)
- JAM3 (junctional adhesion molecule 3)
- KIF2A (kinesin family member 2A)
- KIF5C (kinesin family member 5C)
- LAMA2 (laminin subunit alpha 2)
- MALL (mal, T cell differentiation protein like)
- MCC (MCC regulator of Wnt signaling pathway)
- MRTFB (myocardin related transcription factor B)
- MTOR (mechanistic target of rapamycin kinase)
- NDE1 (nudE neurodevelopment protein 1)
- OCLN (occludin)
- PAFAH1B1 (platelet activating factor acetylhydrolase 1b regulatory subunit 1)
- PAX6 (paired box 6)
- POMGNT1 (protein O-linked mannose N-acetylglucosaminyltransferase 1 (beta 1,2-))
- POMT1 (protein O-mannosyltransferase 1)
- POMT2 (protein O-mannosyltransferase 2)
- POR (cytochrome p450 oxidoreductase)
- RAB3GAP1 (RAB3 GTPase activating protein catalytic subunit 1)
- RELN (reelin)
- RTTN (rotatin)
- SOX2 (SRY-box transcription factor 2)
- SRPX2 (sushi repeat containing protein X-linked 2)
- TBCB (tubulin folding cofactor B)
- TBCD (tubulin folding cofactor D)
- TSC1 (TSC complex subunit 1)
- TSC2 (TSC complex subunit 2)
- TUBA1A (tubulin alpha 1a)
- TUBA8 (tubulin alpha 8)
- TUBB (tubulin beta class I)
- TUBB2A (tubulin beta 2A class IIa)
- TUBB2B (tubulin beta 2B class IIb)
- TUBB3 (tubulin beta 3 class III)
- TUBB4A (tubulin beta 4A class IVa)
- TUBG1 (tubulin gamma 1)
- VLDLR (very low density lipoprotein receptor)
- WDR62 (WD repeat domain 62)
- YWHAE (tyrosine 3-monooxygenase/tryptophan 5-monooxygenase activation protein epsilon)
